Gene list: MP_ABNORMAL_CONSUMPTION_BEHAVIOR
Species: Mus musculus
Database: MSigDB 2026.2.Mm, Mammalian Phenotype Ontology
Description: altered ability or inability to eat or drink, or unusual choice or avoidance of foods or drink
Exact source: MP:0002069

Members (674):
Hdac4, Drd3, Gm26330, Snap25, Crh, Ush1c, Bbs10, Prox1, Brd2, Trpv4, Oxt, Cln3, Itprid2, Dhcr7, Sepsecs, Slc14a1, Mpdz, Trim37, Pomc, Gsx2, Mboat4, Hax1, Disc1, Slc16a10, Aplnr,
Calca, Trp63, Qrfp, Per2, Npy4r, Agpat2, Bsx, Maoa, Apmap, Bin1, C5ar2, Bscl2, Cpe, Phgdh, C3, Galp, Tcf15, Runx3, Gpr45, Acbd5, Gcgr, Fads2, Lep, Marcks, Prokr1,
Zdhhc16, Pnpla1, Alk, Cnr1, Clic5, Slc25a25, Afap1, Myh1, Shank3, Atn1, Sln, Dhx9, Hoxc4, Mrap, Pde10a, Tnn, Adm, Clcf1, Fscn1, Ube3a, Bbip1, Fkbp8, Dcc, Asl, Nhlh2,
Mapk8, Pitx3, Vdr, Kctd1, Maf1, Pparg, Peg3, Nmu, Cacna2d2, Snrpn, Slitrk2, Ghr, Neurod4, Fxyd4, Ndufa1, Ubr3, Neurod2, Pnpla7, Psap, Umod, Sgk3, Npc1, Irx1, Wasf1, Nmur2,
Hmgn1, Gpr50, Spop, Myo7a, Tub, Tafa1, Nos1, Clock, Ccdc7a, Lmtk3, Vegfd, Lrrc4b, Negr1, Fyn, Vamp8, Bbs4, Myh10, Mn1, Atm, Gtf2ird1, Hrh1, Kcnj13, Arv1, Col19a1, Eps8,
Kcnj11, Agtr1a, Fgf21, Aprt, Pyy, Jph1, Cep290, Tasp1, Npy5r, Slc17a7, Sec23b, Srsf5, Sap130, Aqp3, Nucks1, Lcorl, Dll1, Alkbh7, Taok2, Kcnj6, Pou2f3, Grid2, Kcnj2, Agrp, Atp6v0a4,
Tardbp, Ucp2, Frrs1, Drd2, Nos2, Pex2, Flnc, Atp1b2, Nedd4l, Elapor1, Scd1, Psip1, Cyb5r4, Strbp, Wfs1, Pdss2, Evc, Sall1, Ctsd, Gucy2c, Dmrta2, Akr1b1, Chrng, Lipe, Cep19,
Glis2, Tnf, Ren1, Rnd3, Atp6v0a1, Ccdc122, Prkcg, Grin2b, Cartpt, Manf, Slc30a7, Mpzl3, Acot11, Chrm3, Zeb1, Nr4a2, Ntf3, Ppp1r1b, Dnajc30, Neat1, Ascl1, Tmem18, Mboat7, Lgi1, Ffar1,
Sh3kbp1, Gnasas1, Cltrn, Cav1, Gpr26, Rln1, Wnt10a, Cldn17, Ulk4, Mymx, Hoxa2, Bbs2, Mark2, Snx29, Gfra2, Gigyf2, Cftr, Bcat2, Pdcd6ip, Mmut, Alkal2, Scn2a, Lclat1, Agtr2, Sh3pxd2a,
Prkab1, Dlx5, Ncoa3, Per1, Foxf2, Pcsk1, Gt(ROSA)26Sor, Grpr, Chrna7, Slc52a3, Pip5k1c, Gne, Acot13, Trpv1, Lrrc32, Gpr101, Vipr2, Ins2, Aldh2, Mrap2, Igf2r, Enpp1, Tgfb3, Dmbx1, Ankrd26,
Usf2, Otc, Cxcl14, Prkd2, Klf7, Derl2, Csk, Gnb1, Slc6a1, Leap2, Gpr82, Dnmt3a, Ccl2, Sall3, Zfhx3, Nr2f1, Hilpda, Cpt1c, Glp1r, Slc27a5, P2rx7, Prlhr, Jak1, Kif2a, Cfl2,
Tbr1, Glb1, Npffr2, Gpr83, Slc2a9, Esrrg, Foxo6, Prtg, Dynlt2b, Cask, Socs7, Arhgap17, Ntsr1, Fgfr2, Robo1, Eif2s1, C1qtnf9, Atp2b1, Phf21a, Gnas, Dlg1, Dach1, Ccr5, Atp10a, Maf,
Ptpn1, Opn3, Rhbdf1, Lepr, Trpv5, Scyl2, Cdkal1, Itgb4, Dlx2, Araf, Itga11, Thra, Errfi1, Adnp, Setd1a, Trib2, Cckbr, Fbxl12, Pkdcc, Dbnl, Lmx1b, Lamc2, Crhr1, Foxp2, Faah,
Ghrl, Hsd11b2, Prkaa2, Slc27a4, Scp2, Dppa1, Khk, Dnm2, Adrb3, Nr2c2, Slc14a2, Hnf4g, Epm2a, Acan, Reg2, Mark4, Hs3st3a1, Slurp1, Osmr, Adipoq, Npy2r, Eif2ak4, Gtf2a1, Csf1, Sct,
Alx1, Magel2, Ucn2, Sis, Kcnj1, Syne1, Neurog1, Actb, Abhd6, Brinp1, Clps, Strada, Pts, Cacna1c, Mchr1, Lztfl1, Mc4r, Avpr2, Sctr, Ptgs1, Pik3ca, Hyal2, Cyp1a2, Ppargc1a, Pdyn,
Htr1b, Gnal, Fgf10, Skor2, Gphn, Becn2, Calhm2, Ilk, Runx1t1, Apoa4, Cbl, Neurl1a, Tlr5, Atg5, Iglon5, Bach2, Cibar1, Dgat2, Prx, Alms1, Cckar, Mapt, Pck1, Bdnf, Aqp2,
Hprt1, Folh1, Il6, Gja1, Ccdc80, Ldb3, Neurog2, Arnt2, Syt1, Msx1, Pank1, Htr4, G0s2, Fus, Hcn2, Lpar1, Cntfr, Mmp17, Gabrb1, Stub1, Cebpa, Gatm, Adgrl3, Gsc, Ghsr,
Fezf2, Cd36, Bbs12, Ehmt1, Sim1, Cdo1, Dync1h1, Cd63, Memo1, Nox3, Fmr1, Grb2, Me1, Gfral, Aspa, Il18, Avp, Ppp1r15b, Cd300lg, Tlx3, Unc79, Lmna, Pttg1, a, Zic1,
Slc4a2, Gpsm1, Ptprd, Slc5a2, Hrh3, Scube3, Ctsa, Pmch, Cideb, Rcan2, Ces1d, Lox, Arid5b, Ccr2, Ubb, Nfkb2, Cystm1, Camkk2, Cep55, Crhbp, Gpr39, Dhrs3, Slc6a9, Scarb2, Apoc3,
Adora2a, E2f4, Cdk5, Grin1, Zfp750, Aldh3a2, Rai1, Neb, Klf4, Sik3, Kctd15, Unc5c, Rxfp4, Slc34a1, Copb2, Npbwr1, St14, Tgfb1, Krt6a, Mapk8ip1, Zfp423, Ace, Sirt7, Gad1, Htr6,
Plekhn1, Gdf15, Myc, Ccdc198, Lypd3, Fgf9, Akr1b7, Slc18a2, Slc23a1, Mnt, Impact, Mtss1, Or4m1, Ppp1r3g, Phospho1, Prkar2b, Cdk4, Itpr3, Cyp11b2, Wsb2, Ube2j1, Nfic, Enho, Cidec, Gpd2,
Spag17, Prkag2, Cpeb4, Foxd1, Rapgef3, Gria3, Dpp9, Apba2, Hif1an, Sqstm1, Proc, Synm, Mapk6, Mgll, Gk, Lipa, Fundc1, Adipor2, Scg5, Cyp11a1, Cers3, Nr1h4, Eps15l1, Sema3a, Ptgs2,
Bcl11b, Fbn1, Sirt1, Gpr61, Pnrc2, Sdc3, Pik3c2a, Igfbp3, Scnn1a, Pex11b, Ilf3, Uox, Tlr2, Ncor2, Tuba3a, Hs3st3b1, Ccl3, Irs2, Pex13, Rmi1, Acacb, Cdkn1c, Dusp1, Cys1, Slc12a1,
Lgr5, Syngap1, Fgfr3, Bbs7, Apoe, Zmpste24, Chrm5, Rfx6, Qprt, Crhr2, Casr, Brs3, Hap1, Acss1, Bclaf1, Acsm3, Ptger1, Ppme1, Tnks, Cisd2, Gabra5, Igf2bp1, Krt6b, Men1, Ntrk2,
Plin2, C1qtnf5, Gm41261, Pah, Pou4f1, Bbs1, Sik2, Cldn12, Acads, Htr2c, Unc13a, C1ql4, Ncor1, Pgap1, Npy1r, Afmid, Tor1a, Hand2, Adcy3, En1, Olig2, Adcy6, Npr3, Grm5, Tgm1,
Atp8a2, Csf2, Inhba, Crlf1, Fto, Abca12, Arfgef1, Prcp, Hsd11b1, Mstn, Dnm1, Npy6r, Dnajc3, Atf5, Ntn1, Tcf7l2, Ctf1, Sh2d3c, Pou2f2, Tshz1, Slc5a1, Hnf1a, Helt, Prlh, Dbh,
Col4a4, Grn, Gba1, Plin1, Crtc1, Mlxipl, Mc3r, Agt, Elp1, Pex7, Dmtf1, Tmem68, Ceacam2, Slc29a1, Otp, Cacna1b, Safb, Krt5, Acer1, Fmo5, Pcca, Leprot, Cox7a2, Prrx1
